Organism: Homo sapiens
Source: Harmonizome dataset NURSA Protein Complexes
Set type: protein complex
Association: protein-protein complex associations by identification of protein in complex recovered using IP-MS
Measurement: protein complex by immuno-precipitation followed by mass spectrometry

Genes (264):
AAR2, ABCA8, ACTB, ACTC1, ACTG1, ACTG2, ACTL6A, ALYREF, ARFGAP2, ATAD5, BAG4, BCCIP, BRIX1, C1orf35, CALU, CAPRIN1, CCAR1, CCAR2, CD2BP2, CDC42BPA, CDC42BPB, CDC5L, CHERP, COIL, CPSF6,
CPSF7, CRTAP, DCD, DDX17, DDX21, DDX23, DDX3X, DDX3Y, DDX42, DDX47, DDX5, DDX52, DHX15, DHX9, DNAJB12, DNAJC17, DNAJC8, DSG1, DSG2, DSP, DYRK2, EAPP, EBNA1BP2, EEF1A1, EEF1A2,
EFTUD2, EIF2S2, EIF4A1, EIF4A2, EIF4A3, EIF6, ELOA, ENO1, EWSR1, EXOSC10, EXOSC2, EXOSC4, EXOSC9, FBL, FIP1L1, FNBP4, FUS, G3BP1, G3BP2, GALNT5, GAPDH, GEMIN5, GNL3, GPATCH11, GTF2I,
H1-1, H1-3, HNRNPA0, HNRNPA1, HNRNPA2B1, HNRNPA3, HNRNPAB, HNRNPD, HNRNPF, HNRNPH2, HNRNPH3, HNRNPK, HNRNPM, HNRNPR, HNRNPU, HNRNPUL1, HRNR, HSP90AA1, HSP90AB1, HSPA1B, HSPA1L, HSPA2, HSPA5, HSPA6, HSPA8,
IK, ILF2, ILF3, JUP, KHDRBS1, KIF2C, KLHL7, LACRT, LCN1, LMNA, LOC653155, LUC7L, LUC7L2, LUC7L3, LYAR, MAD1L1, MFAP1, MKI67, MTREX, NACA, NAT10, NCOA5, NDRG1, NIFK, NLRP14,
NONO, NOP2, NPM1, NTHL1, NUCLEOLIN, NUMA1, NUP107, ORC5, PA2G4, PARP1, PAXBP1, PBRM1, PCBP1, PCBP2, PCBP3, PDXDC1, PLRG1, POLDIP3, PPIE, PPP1CB, PPP1CC, PQBP1, PRP4K, PRPF19, PRPF3,
PRPF31, PRPF38B, PRPF4, PRPF40A, PRPF6, PRPF8, PSPC1, PTBP1, PUF60, RACGAP1, RBM10, RBM14, RBM17, RBM25, RBM39, RBM4, RBM42, RBM4B, RBM6, RBMX, RBMXL1, RCN1, RESF1, RFC2, RFC3,
RFC4, RFC5, RIF1, RPL10A, RPL13, RPL3, RPL4, RPL5, RPL6, RPL7, RPL7A, RPL8, RPLP0, RPRD1B, RPS2, RPS3, RPS3A, RPS4Y1, RPS6, RPS8, RPSA, RRM2, RSRC1, RUVBL1, RUVBL2,
SART1, SCAF11, SCAF4, SEPTIN2, SEPTIN7, SERBP1, SF1, SF3A1, SF3A2, SF3A3, SF3B1, SF3B2, SF3B3, SF3B4, SFPQ, SFSWAP, SMARCC2, SMN1, SMNDC1, SMU1, SNRNP200, SNRNP40, SNRNP70, SNRPA, SNRPA1,
SRRM1, SRRM2, SRSF1, SRSF11, SRSF2, SRSF5, SRSF7, TAF15, TARDBP, TFIP11, TOP2A, TOP2B, TRA2A, TRA2B, TRIM28, TRIM39, TRIP13, TUBA1B, TUBA1C, TUBA3E, TUBB, TUBB2A, TUBB4B, TUBB6, TUBB7P,
U2AF1, U2AF2, U2SURP, UBA52, USP39, UTP18, WBP4, WDR5, WDR74, WDR82, YBX1, YLPM1, ZC3HAV1, ZGPAT

Gene list: BL958 (ATAD5)
